Gene list: GOBP_TELOMERE_MAINTENANCE_VIA_TELOMERE_LENGTHENING
Species: Mus musculus
Database: MSigDB 2026.2.Mm, GO biological process
Description: telomere maintenance via telomere lengthening
Exact source: GO:0010833

Members (65):
- Mcrs1 (microspherule protein 1)
- Hnrnpd (heterogeneous nuclear ribonucleoprotein D)
- Zscan4c (zinc finger and SCAN domain containing 4C)
- Terc (telomerase RNA component)
- Slx4 (SLX4 structure-specific endonuclease subunit)
- Trp53 (transformation related protein 53)
- Atr (ataxia telangiectasia and Rad3 related)
- Nat10 (N-acetyltransferase 10)
- Cct5 (chaperonin containing TCP1 subunit 5)
- Cct8 (chaperonin containing TCP1 subunit 8)
- Gch1 (GTP cyclohydrolase 1)
- Cct3 (chaperonin containing TCP1 subunit 3)
- Dhx36 (DEAH-box helicase 36)
- Fbxo4 (F-box protein 4)
- Terf2 (telomeric repeat binding factor 2)
- Ptges3 (prostaglandin E synthase 3)
- Cct2 (chaperonin containing TCP1 subunit 2)
- Ten1 (TEN1 telomerase capping complex subunit)
- Tnks (tankyrase, TRF1-interacting ankyrin-related ADP-ribose polymerase)
- Hnrnpa1 (heterogeneous nuclear ribonucleoprotein A1)
- Pot1a (protection of telomeres 1A)
- Tcp1 (t-complex protein 1)
- Hnrnpu (heterogeneous nuclear ribonucleoprotein U)
- Dkc1 (dyskeratosis congenita 1, dyskerin)
- Terf1 (telomeric repeat binding factor 1)
- Exosc10 (exosome component 10)
- Wnt3a (WNT family member 3A)
- Rpa1 (replication protein A1)
- Cct4 (chaperonin containing TCP1 subunit 4)
- Dcp2 (decapping mRNA 2)
- Atm (ataxia telangiectasia mutated)
- Nop10 (NOP10 ribonucleoprotein)
- Nhp2 (NHP2 ribonucleoprotein)
- Hmbox1 (homeobox containing 1)
- Rtel1 (regulator of telomere elongation helicase 1)
- Pot1b (protection of telomeres 1B)
- Tent4b (terminal nucleotidyltransferase 4B)
- Dclre1b (DNA cross-link repair 1B)
- Xrcc5 (X-ray repair complementing 5)
- Zscan4d (zinc finger and SCAN domain containing 4D)
- Acd (adrenocortical dysplasia)
- Rad51 (RAD51 recombinase)
- Ercc4 (excision repair cross-complementing rodent repair deficiency, complementation group 4)
- Pif1 (PIF1 5'-to-3' DNA helicase)
- Tert (telomerase reverse transcriptase)
- Wrap53 (WD repeat containing, antisense to Trp53)
- Zbtb48 (zinc finger and BTB domain containing 48)
- Naf1 (nuclear assembly factor 1 ribonucleoprotein)
- Gar1 (GAR1 ribonucleoprotein)
- Gnl3l (guanine nucleotide binding protein nucleolar 3 like)
- Pinx1 (PIN2/TERF1 interacting, telomerase inhibitor 1)
- Ctnnb1 (catenin beta 1)
- Cct6a (chaperonin containing TCP1 subunit 6A)
- Tinf2 (Terf1 (TRF1)-interacting nuclear factor 2)
- Tnks2 (tankyrase, TRF1-interacting ankyrin-related ADP-ribose polymerase 2)
- Rad50 (RAD50 double strand break repair protein)
- Ctc1 (CTS telomere maintenance complex component 1)
- Zscan4f (zinc finger and SCAN domain containing 4F)
- Terf2ip (telomeric repeat binding factor 2, interacting protein)
- Stn1 (STN1, CST complex subunit)
- Pml (promyelocytic leukemia)
- Parn (poly(A)-specific ribonuclease (deadenylation nuclease))
- Cct7 (chaperonin containing TCP1 subunit 7)
- Parp1 (poly (ADP-ribose) polymerase family, member 1)
- Hnrnpa2b1 (heterogeneous nuclear ribonucleoprotein A2/B1)
